# EVL

Organism: Homo sapiens
Source: Harmonizome dataset Pathway Commons Protein-Protein Interactions
Set type: interacting protein
Association: protein-protein associations from low-throughput or high-throughput protein-protein interaction data
Measurement: association by data aggregation

Enah/Vasp-like.  (NCBI Entrez Gene Database, 51466)

Genes (87):
ABI1, ABL1, APBB1, APBB1IP, ARHGEF2, BAG3, BAIAP2, CALR, CALU, CASC3, CHAF1B, CKAP5, CLGN, COLGALT1, CRKL, CYFIP2, DDX6, DNAJB11, DNAJC3, DNMBP, DOCK2, EDEM3, EFEMP1, ENAH, ERP44,
FAM133B, FYB1, FYN, G3BP1, G3BP2, H3C2, HCK, HLA-A, HSP90B1, HSPA13, HSPA6, HSPA7, HSPH1, HTT, HYOU1, ITGA4, ITGB2, LDLR, LSM12, LYN, MAGT1, MCRIP2, MOGS, NCKAP1, PDIA5,
PFN2, POT1, PRPF40A, RAD21, RAD51, RCN2, RNF126, SDF2, SDF2L1, SDF4, SEC61A1, SEH1L, SELENOH, SEMA6A, SERPINH1, SKAP1, SPTA1, SPTAN1, SRC, SUMF2, TAB2, TCERG1, TERF1, TES, TMEM43,
TOR1A, TOR1AIP2, TXNDC5, UBC, VASP, WAS, WASF2, WASL, WIPF1, WIPF2, XIRP1, ZDHHC17

Link: http://www.ncbi.nlm.nih.gov/gene/51466
